Organism: Rattus norvegicus
Source: Rat Genome Database disease ontology annotations
Evidence codes: ISO sequence orthology

Genes annotated directly (1):
- Wfs1 (wolframin ER transmembrane glycoprotein): ISO from OMIM; ISO from ClinVar PMID:10521293

Disease: cataract 41
A cataract that has material basis in heterozygous mutation in the WFS1 gene on chromosome 4p16.
Identifier: DOID:0110241
Synonyms: Cataract 41, Congenital Nuclear Type; Cataract, Nuclear Total; CTRCT41
Parent terms: is a autosomal dominant disease; is a cataract
